# regulation of synaptic transmission, GABAergic (GO:0032228)

Organism: Caenorhabditis elegans
Source: WormEnrichr library GO Biological Process AutoRIF
Set type: genes linked to the term through PubMed papers that mention both

Genes (16):
acr-12, casy-1, cav-1, cav-2, egl-19, emb-27, exc-7, exp-1, rab-5, rabx-5, sfa-1, snb-1, unc-2, unc-25, unc-64, unc-75
